# potassium ion transmembrane transporter activity

Organism: Candida albicans SC5314
Source: Gene Ontology annotations
Aspect: molecular function
Evidence codes: IBA biological aspect of ancestor; IDA direct assay; IEA electronic annotation; IMP mutant phenotype; NAS non-traceable author statement

Enables the transfer of potassium ions (K+) from one side of a membrane to the other.

Genes annotated directly (4):
- ENA2 (Na(+)-exporting P-type ATPase): enables, IEA
- HAK1 (Hak1p): enables, NAS PMID:15470236; IBA
- TRK1 (Trk1p): enables, IDA PMID:15485849; IMP PMID:15485849; IMP PMID:19175416
- KCH1 (Kch1p): enables, IBA

Further genes annotated to more specific terms (5):
NHX1, ENA21, CAALFM_C306710WA, TOK1, CNH1

Identifier: GO:0015079
Synonyms: potassium transporter activity
Parent terms: is a metal ion transmembrane transporter activity
Child terms with annotated genes: potassium channel activity (1); P-type potassium transmembrane transporter activity (2); potassium:chloride symporter activity (1); potassium:proton symporter activity (1); solute:potassium antiporter activity (2); high-affinity potassium ion transmembrane transporter activity (1)
